Relations of Homo sapiens H3C8 in MSigDB transcription factor motif sets, through Pathway Commons

H3C8 has its expression controlled by ZEB1.